Organism: Homo sapiens
Source: Harmonizome dataset DisGeNET Gene-Disease Associations
Set type: disease
Association: gene-disease associations curated from genetic association studies
Measurement: genetic association by data aggregation from genome-wide association and other genetic association studies

Genes (13):
- CNR1 (cannabinoid receptor 1)
- GBA2 (glucosylceramidase beta 2)
- GRIA1 (glutamate ionotropic receptor AMPA type subunit 1)
- GRIA2 (glutamate ionotropic receptor AMPA type subunit 2)
- GRIK2 (glutamate ionotropic receptor kainate type subunit 2)
- GRIK3 (glutamate ionotropic receptor kainate type subunit 3)
- GRM2 (glutamate metabotropic receptor 2)
- GRM7 (glutamate metabotropic receptor 7)
- PDXP (pyridoxal phosphatase)
- PLP1 (proteolipid protein 1)
- PRDX5 (peroxiredoxin 5)
- PTHLH (parathyroid hormone like hormone)
- SPAST (spastin)

Gene list: Spastic
Link: https://www.disgenet.org/browser/0/1/0/C0443306
